Disease: synovial sarcoma
Species: Rattus norvegicus
Database: Rat Genome Database disease ontology annotations
Description: A synovium cancer which develops in the synovial membrane of the joints.
Identifier: DOID:5485
Synonyms: synovial sarcomas; Synovioma; synoviomas
Parent terms: is a sarcoma; is a synovium cancer; is a Connective Tissue Neoplasms
Evidence codes: ISO sequence orthology

Genes annotated directly (10):
- Smarcb1 (SWI/SNF related BAF chromatin remodeling complex subunit B1): ISO PMID:26520417
- Vim (vimentin): ISO from CTD PMID:15043115
- Cdkn1c (cyclin-dependent kinase inhibitor 1C): ISO from ClinVar PMID:21447370
- Apc (APC regulator of WNT signaling pathway): ISO from ClinVar PMID:27993330
- Tp53 (tumor protein p53): ISO from ClinVar PMID:10526004
- Shcbp1 (SHC binding and spindle associated 1): ISO from CTD PMID:27572315
- Ssx1 (SSX family member 1): ISO from OMIM; ISO from ClinVar PMID:25741868; ISO from CTD PMID:27572315
- Chek2 (checkpoint kinase 2): ISO from ClinVar
- Ss18 (SS18 subunit of BAF chromatin remodeling complex): ISO from CTD PMID:27572315; ISO PMID:7951320
- Bcl2 (BCL2, apoptosis regulator): ISO from CTD PMID:16450387
